# H3K36me3 skeletal muscle myoblast hg19

Organism: Homo sapiens
Source: Enrichr library ENCODE Histone Modifications 2015
Set type: genes marked by a histone modification in a cell type, from ChIP-seq
Resource: http://genome.ucsc.edu/ENCODE/downloads.html

Genes (1999):
A1BG, A1BG-AS1, AAR2, ABCA7, ABHD11, ABHD13, ABLIM1, ACAA1, ACAA2, ACACA, ACAD10, ACAD11, ACAD8, ACAD9, ACADM, ACADS, ACAP2, ACAP3, ACAT1, ACAT2, ACBD6, ACKR4, ACOT11, ACOT13, ACOT2,
ACOX1, ACP1, ACTR1A, ACYP1, ADAMTS12, ADAMTS13, ADM, ADM5, ADO, ADRM1, AFG3L2, AIFM1, AIFM2, AIFM3, AIMP2, AKAP8L, AKIP1, AKIRIN1, AKR1A1, AKT1S1, ALDH16A1, ALG1, AMDHD2, AMMECR1L, AMT,
AMY2B, ANAPC1, ANGPTL8, ANKRD2, ANKRD36BP1, ANKRD54, ANO8, ANP32A, ANP32B, ANP32E, ANTKMT, ANTXR1, ANTXR2, ANXA11, AP3D1, AP5B1, AP5S1, APMAP, APOA5, APOBEC3D, AQP1, ARF5, ARF6, ARFRP1, ARGFXP2,
ARHGAP1, ARHGAP39, ARHGAP4, ARHGDIA, ARHGEF6, ARL2BP, ARL4D, ARL6IP4, ARL8A, ARMC5, ARMH1, ARMS2, ARPC3, ARPC4, ARPC4-TTLL3, ARSG, ASB18, ASH1L, ASMT, ASPN, ASPSCR1, ATAD2, ATF1, ATF2, ATF4,
ATF5, ATF6, ATG13, ATG2A, ATG3, ATG5, ATG7, ATIC, ATL1, ATL2, ATL3, ATN1, ATP10A, ATP13A1, ATP1B4, ATP2A1, ATP5F1A, ATP5F1C, ATP5IF1, ATP5MC2, ATP5ME, ATP5MF-PTCD1, ATP5PF, ATP5PO, ATP6V1G2,
ATP8B1, ATP9B, ATRX, ATXN1, ATXN2, ATXN3, ATXN7, ATXN7L1, AURKAIP1, AVPI1, AVPR2, B3GALT6, BABAM2, BAP1, BAX, BBC3, BBS1, BCKDK, BCL10, BCL9L, BCLAF3, BCORL1, BDKRB1, BEND6, BEX4,
BGLAP, BICD1, BICDL3P, BICRAL, BIRC5, BIRC6, BLID, BLOC1S4, BMI1, BMPR1A, BNIP1, BOLA1, BORCS8, BORCS8-MEF2B, BPGM, BRD9, BRF2, BRICD5, BRWD1, BRWD3, BTBD1, BTBD19, BTBD3, BTBD6, BTBD7,
BTBD9, BTF3L4, BTG2, BTN2A3P, BUD13, BYSL, C12orf57, C19orf25, C19orf33, C19orf53, C1orf220, C1orf74, C1RL, C20orf96, C22orf39, C3orf38, C3orf49, C3orf62, C4orf33, C8orf76, C9orf43, CALR, CAMK2D, CAMK2G, CAMSAP1,
CANT1, CAPN2, CASC3, CASP8AP2, CATSPER1, CATSPERQ, CATSPERT, CAVIN3, CCDC106, CCDC137, CCDC142, CCDC61, CCDC85B, CCL20, CCRL2, CCT3, CCT6A, CCT6A2P, CCT6B, CD226, CD24, CD27, CD68, CDC23, CDC34,
CDCA7L, CDK3, CDKN2A-AS1, CDR1, CENPB, CENPI, CENPN, CENPO, CEP104, CEP44, CERK, CES2, CETN2, CFAP20, CFAP44, CFL2, CFP, CGGBP1, CHD3, CHEK2, CHIC2, CHML, CHMP1B, CHMP2A, CHTF18,
CIAO2B, CIC, CINP, CIRSR, CISD3, CLASP1, CLDN5, CLNS1A, CLPTM1L, CMC2, CMTR2, CNOT12, CNOT6L, CNTD1, COA3, COA4, COA6, COIL, COL10A1, COL4A2, COLGALT1, COMMD10, COPRS, COPS7A, COPS7B,
COQ4, COQ8B, COX11, COX6A1, COX7A1, COXFA4, CPT1B, CRELD1, CRK, CROCCP2, CRYGS, CRYZ, CSGALNACT2, CSNK1G1, CSRNP2, CTC1, CTDNEP1, CTHRC1, CTNNBL1, CTSK, CTSZ, CTXN1, CUEDC1, CUEDC2, CUL2,
CUL4A, CXCL2, CXXC5, CYB561D1, CYB561D2, CYBC1, CYCSP52, CYSRT1, DAPK3, DBNL, DCAF13, DCAKD, DCDC1, DCK, DCLK1, DCLK2, DCLRE1C, DCTPP1, DDX23, DDX3Y, DDX49, DDX56, DENND2B, DENND4B, DEPDC5,
DEPP1, DERA, DES, DFFB, DGCR11, DGCR2, DGLUCY, DHCR7, DHRS4, DHRS4-AS1, DKFZP586I1420, DLEU2L, DMWD, DNAH1, DNAH3, DNAH5, DNAJB2, DNAJB7, DNAJC21, DNAJC24, DNAJC4, DNAJC5, DNAJC7, DNASE1L2, DND1,
DNM2, DNMT1, DOK1, DPH3P1, DPH7, DPM2, DPM3, DPP3, DPRXP4, DPY19L1P1, DSN1, DTX3L, DUSP1, DUSP2, DUSP23, DUSP3, DVL2, DXO, DYNLT4, EAF1, EBP, ECHDC3, ECHS1, EDF1, EEF1B2,
EEF1D, EFCAB6, EHBP1L1, EHD2, EHMT1, EID1, EIF1AY, EIF1B, EIF3L, ELAVL1, ELMOD1, ELMOD3, ELN, ELP5, EMC3, EMC6, EME2, EMP2, ENC1, ENDOG, ENDOU, ENDOV, ENOX1, ENTREP3, EPC1,
EPHB4, EPM2AIP1, EPN1, ERCC2, ERI2, ERRFI1, ERVK13-1, ESR2, EWSAT1, EXO5, EXOC3L1, EXOC3L4, EXOC7, EXOSC4, EXOSC6, F11R, FADD, FAF1, FAF2, FAM13A-AS1, FAM174C, FAM216A, FAM89B, FAN1, FANCD2,
FANCG, FARSA, FBRS, FBRSL1, FBXL12, FBXL6, FBXO4, FBXO48, FBXO5, FBXO8, FBXW4P1, FCER1G, FCMR, FCRLA, FDFT1, FDXR, FECH, FGF1, FHDC1, FIBCD1, FIBP, FKBP10, FKBP11, FKBP14, FKBP1AP1,
FKBP2, FKBP5, FLACC1, FLJ33065, FLJ41484, FLJ42393, FLVCR2, FN1, FN3KRP, FOS, FOXD2, FOXD2-AS1, FOXRED1, FOXRED2, FRG1, FRY, FSCN3, FST, FSTL3, FTH1P3, FTL, FTO, FTX, FUCA2, FUS,
FUZ, FXN, FYN, FZD2, FZD6, GABARAP, GABPA, GABPB1-IT1, GABPB2, GADD45B, GAK, GALC, GALNS, GALNT4, GALR2, GALT, GAN, GARIN1A, GARIN5A, GARIN5B, GAS6, GATC, GBA1, GBA1LP, GCC1,
GDPD2, GDPD3, GEM, GFER, GFM1, GFM2, GGA3, GGH, GGT1, GH1, GH2, GINS1, GINS4, GK5, GLA, GLIS2, GLRX3, GLUD1, GLYR1, GMIP, GNB1L, GNPTG, GOLGA7, GOT2, GP1BA,
GP1BB, GPAA1, GPATCH11, GPC2, GPC6, GPN3, GPR153, GPR39, GPRASP1, GPRASP3, GPRIN1, GPS1, GPX1, GPX2, GPX7, GPX8, GRAMD2B, GRK4, GRWD1, GSDMB, GSPT2, GTF2F1, GTF2H1, GTF3C2, GTPBP6,
GYG2P1, H1-8, H2AC15, H2BC15, H3C6, HACL2, HAPLN3, HARBI1, HASPIN, HAT1, HAUS1, HCCS, HCFC1R1, HCG25, HDAC2, HDAC3, HDAC4, HDAC6, HDAC7, HDAC8, HEATR5B, HERPUD2, HEXIM2, HIKESHI, HILPDA,
HINFP, HINT1, HINT2, HINT3, HIRA, HLA-E, HMGN3, HMGN4, HMGXB3, HNRNPA2B1, HNRNPUL2-BSCL2, HOMER2, HOMEZ, HOOK2, HOXA5, HOXA9, HOXB2, HOXB3, HP1BP3, HPD, HPS5, HRAS, HS3ST5, HSCB, HSD11B2,
HSD3B7, HSPA13, HSPA5, HSPB1, HSPB2, HSPB2-C11orf52, HSPB7, HTR1D, HTT-AS, HUS1, HYAL2, HYAL3, IBA57, ID1, ID2, ID3, IDH3A, IDH3B, IER3IP1, IER5, IFNAR2, IFNE, IGFBP1, IGFLR1, IKBKG,
IL10RB, IL11RA, IL6, IL6ST, IMP4, IMPA1, IMPDH1, IMPDH2, INAFM1, INF2, INKA1, INO80B, INO80B-WBP1, INPP5K, INTS2, IP6K1, ISOC1, ISY1, ISY1-RAB43, ITGB2, ITGB7, ITPKC, JMJD6, JMJD8, JMY,
JPT1, JTB, KANK2, KAZALD1, KBTBD6, KBTBD7, KCNB1, KCNE4, KCNJ14, KCNJ5-AS1, KCNK7, KDM6B, KIF9-AS1, KISS1, KPNA1, KRABD2, KRT10, KRTAP16-1, KRTCAP2, KTI12, L3MBTL2, LAG3, LAMP1, LAT, LATS1,
LBX2, LCA5L, LENG9, LETMD1, LGALS1, LIG4, LIME1, LIMK2, LINC00111, LINC00161, LINC00273, LINC00313, LINC00515, LINC00547, LINC00685, LINC01000, LINC01546, LIPT1, LLPH, LMBRD2, LMF1, LOC100128714, LOC100129027, LOC100130197, LOC100130581,
LOC100131691, LOC100131733, LOC100132273, LOC100132707, LOC100132774, LOC100133123, LOC100133311, LOC100133315, LOC100188947, LOC100192204, LOC100233209, LOC100271836, LOC100287042, LOC100288198, LOC100288778, LOC100302650, LOC100306951, LOC100499227, LOC100505658, LOC100505815, LOC100506025, LOC100506033, LOC100506046, LOC100506190, LOC100506195,
LOC100506394, LOC100506469, LOC100506548, LOC100506795, LOC100506810, LOC100506844, LOC100506895, LOC100507032, LOC100507066, LOC100507246, LOC100507254, LOC100652768, LOC143666, LOC145474, LOC148189, LOC148413, LOC150381, LOC152024, LOC154092, LOC154822, LOC200261, LOC221442, LOC254100, LOC254128, LOC283693,
LOC284009, LOC284023, LOC284408, LOC284801, LOC285593, LOC285954, LOC338588, LOC400236, LOC401320, LOC401588, LOC643923, LOC644246, LOC645434, LOC645676, LOC652276, LOC653513, LOC654433, LOC678655, LOC727896, LOC728723, LOC728730, LOC728743, LOC728758, LOC729177, LOC729513,
LOC729609, LOC730091, LOC730101, LOC730102, LOC730227, LOC730668, LOC730755, LOC731223, LOC81691, LOXL3, LPIN2, LPP, LPP-AS2, LPXN, LRRC14, LRRC27, LRRC40, LRRC46, LRRC47, LRRC66, LRRC75B, LSM7, LZIC, LZTS1, MAB21L2,
MAF1, MAMDC4, MAML1, MAML2, MANBA, MAP4K2, MAPRE1, MBD2, MCM2, MCMBP, MDC1, MDH1, MDH2, MDM2, MDM4, MDP1, MEA1, MED11, MED18, MED20, MED24, MEN1, METTL17, METTL23, METTL6,
MGAT2, MGC15885, MGC16142, MGME1, MGRN1, MIB2, MICALL1, MID1, MIF, MIF-AS1, MIF4GD, MIMS1, MIR1-2, MIR101-1, MIR103A2, MIR103B2, MIR107, MIR1182, MIR1234, MIR1237, MIR1248, MIR1280, MIR1306, MIR130B, MIR1538,
MIR186, MIR1908, MIR1914, MIR196A2, MIR1972-1, MIR1972-2, MIR206, MIR21, MIR2114, MIR214, MIR218-1, MIR22, MIR2277, MIR23A, MIR23AHG, MIR24-2, MIR26B, MIR27A, MIR296, MIR298, MIR301B, MIR3120, MIR3122, MIR3130-1, MIR3130-2,
MIR3136, MIR3148, MIR3160-1, MIR3160-2, MIR3167, MIR3173, MIR3176, MIR3184, MIR3193, MIR3198-2, MIR320C1, MIR33A, MIR3618, MIR3648-1, MIR3671, MIR3687, MIR3925, MIR3928, MIR3936, MIR3940, MIR3942, MIR3944, MIR423, MIR4271, MIR4273,
MIR4288, MIR4289, MIR4304, MIR4324, MIR4458, MIR4489, MIR4492, MIR4503, MIR4517, MIR4633, MIR4639, MIR4653, MIR4657, MIR4658, MIR4667, MIR4685, MIR4688, MIR4706, MIR4718, MIR4721, MIR4726, MIR4730, MIR4738, MIR4745, MIR4746,
MIR4747, MIR4748, MIR4749, MIR4751, MIR4754, MIR4757, MIR4764, MIR4766, MIR4769, MIR4777, MIR4800, MIR483, MIR486-1, MIR548AD, MIR553, MIR555, MIR570, MIR580, MIR589, MIR628, MIR634, MIR637, MIR638, MIR643, MIR647,
MIR658, MIR659, MIR663A, MIR663B, MIR671, MIR7-1, MIR766, MIR92B, MIR937, MIR939, MIR941-1, MIR941-2, MIR941-3, MIR941-4, MIRLET7C, MITD1, MKRN3, MLIP, MLL4, MLLT10P1, MMP14, MMS22L, MOB4, MON1A, MON1B,
MORN1, MPDZ, MPHOSPH9, MPI, MPLKIP, MPP4, MPRIP, MRC2, MRI1, MRPL10, MRPL11, MRPL14, MRPL15, MRPL20, MRPL28, MRPL48, MRPL50, MRPL52, MRPL53, MRPS12, MRPS2, MRPS24, MRPS34, MRPS5, MRPS7,
MSANTD4, MSGN1, MSL2, MSL3B, MT1X, MT2A, MTERF1, MTFR1L, MTG2, MTNAP1, MTRNR2L2, MXD4, MYBBP1A, MYG1, MYH1, MYH7, MYL5, MYLK2, MYMK, MYO9A, MYPOP, NAA10, NAA60, NAA80, NADK,
NAP1L3, NAP1L5, NASP, NBPF10, NBPF15, NCOA5, NDUFA6, NDUFA7, NDUFAF5, NDUFS1, NDUFV1, NEAT1, NEDD4, NEK1, NEK2, NEK3, NEK4, NEK5, NEK6, NEK7, NEK8, NEK9, NELFCD, NEMF, NEMP2,
NEU4, NEXN, NFAT5, NFKBIL1, NIBAN3, NIPSNAP2, NKIRAS2, NKX3-1, NLGN2, NLRC3, NLRC4, NLRC5, NLRP1, NLRP10, NMB, NME3, NME6, NMT1, NOLC1, NOP10, NOP14, NOP53, NOTCH3, NPPA-AS1, NPRL2,
NQO1, NR1D1, NR1D2, NR1H2, NR1H3, NR1I2, NR2C1, NR2C2, NR2C2AP, NR2E3, NRF1, NRSN2, NSDHL, NSMCE4A, NSMF, NSRP1, NSUN2, NSUN4, NSUN5, NT5C, NTAN1, NTPCR, NUCB1, NUDC, NUDCD1,
NUDCD2, NUDCD3, NUDT13, NUPR1, NXPH4, ODAD3, OFD1, OIP5-AS1, OR2F2, OR2S2, ORC2, ORC3, ORMDL3, OSTC, OTUB1, OXLD1, PAAF1, PANK4, PAQR4, PARD3, PARK7, PARP1, PARP2, PARP3, PARP4,
PARP6, PARP9, PARVA, PARVB, PARVG, PAXX, PCDHGA11, PCDHGA9, PCDHGB4, PCDHGC5, PCED1A, PCED1B, PCNX2, PCNX3, PDCD5, PDF, PDK2, PDPK1, PDRG1, PDXP, PEAK1, PER1, PES1, PEX1, PEX14,
PEX39, PFAS, PFDN5, PGBD5, PGLS, PGP, PHAF1, PHETA2, PHF11, PHF23, PHF7, PHLDB3, PHPT1, PI4K2B, PIEZO1, PIGM, PIGN, PIGY, PIH1D1, PIMREG, PIN1, PIP4K2B, PIP5KL1, PITPNM2, PKD1L1-AS1,
PLAC8, PLCXD2, PLEKHA1, PLEKHA2, PLEKHA3, PLEKHA6, PLEKHA8, PLEKHB2, PLEKHG3, PLEKHG5, PLEKHJ1, PLIN3, PLPP3, PLPP5, PLPP7, PMF1, PMF1-BGLAP, PMFBP1, PMS2, PMS2CL, PNKP, PNMA8A, PNO1, PNPLA6, POGLUT3,
POLD2, POLDIP3, POLE3, POLI, POLR1H, POLR2E, POLR2H, POLR2I, POLR2M, POLR3H, POMZP3, POP1, POP4, POP5, POP7, POT1, POU5F2, PPA1, PPA2, PPAN, PPAT, PPBP, PPCS, PPIA, PPIB,
PPIC, PPID, PPIE, PPIF, PPIG, PPIH, PPIL1, PPM1G, PPOX, PPP1R12A, PPP1R14B, PPP1R15A, PPP1R37, PPP1R3D, PPP2R2C, PPP2R3B, PPP5C, PPWD1, PQBP1, PRAF2, PRDX5, PRECSIT, PRKAG3, PRKCSH, PROSER1,
PRPF39, PRPS2, PRR34, PSENEN, PSKH1, PSMA7, PSMB5, PSMB6, PSMB8, PSMC3IP, PSMD8, PSMD9, PSME3IP1, PSMG3, PSMG3-AS1, PSPC1, PSPH, PTGES3, PTOV1, PTPN6, PTPN9, PTPRA, PTPRCAP, PTRHD1, PURA,
PURB, PUSL1, PXDNL, PYGO1, PYGO2, QPCTL, QRICH2, QSER1, QTGAL, R3HDM1, RAB3D, RAB3GAP1, RAB3GAP2, RAB40A, RAB40C, RAB41, RAB5B, RAB8B, RABEP2, RACK1, RAD23A, RAD54L2, RAD9A, RAI14, RALBP1,
RALGPS2, RARS2, RBKS, RBM23, RBM4, RBM42, RBM48, RCC1L, RDH10, RDH14, RDH5, RECQL4, RECQL5, RELCH, RER1, RETSAT, RFLNB, RFNG, RFX3, RFXANK, RGL2, RGS2, RHBDD1, RHOA, RHOBTB2,
RIN1, RIN2, RING1, RMDN2, RMDN3, RNF10, RNF113A, RNF113B, RNF114, RNF130, RNF151, RNF167, RNF185, RNF213, RNF214, RNF224, RNF5P1, RNMT, RNU12, ROCK1P1, RPA4, RPH3AL, RPL13, RPL14, RPL15,
RPL17, RPL18, RPL19, RPL23AP32, RPL23AP53, RPL23AP64, RPL26, RPL30, RPL36, RPL36AL, RPL39, RPL7L1, RPLP0, RPLP1, RPLP2, RPP25L, RPPH1, RPS2, RPS21, RPS27, RPS28, RPS5, RPS8, RPUSD1, RRAD,
RRAS, RRP7A, RSL1D1, RSPRY1, RTKN, RTL10, RTL3, RTL5, RTL8C, RTL9, RTTN, S100A11, S100A2, S100G, SAC3D1, SAMD1, SAP25, SAP30BP, SARS2, SASH1, SAT2, SAXO6, SBF2, SCAF1, SCAF8,
SCAMP1, SCAMP3, SCAPER, SCARNA1, SCARNA15, SCARNA16, SCARNA17, SCARNA2, SCARNA20, SCARNA5, SCLT1, SCMH1, SCN1B, SCN5A, SCN8A, SCNN1A, SCRG1, SCRIB, SCRN3, SCYL2, SDC4, SDF2L1, SDF4, SDHAF1, SDHAF4,
SDR39U1, SEC14L1, SEC23B, SEC61B, SEC61G, SENP8, SEPHS2, SERPIND1, SETD1B, SF3A2, SF3B4, SF3B5, SFMBT1, SFR1, SGPL1, SGPP1, SGTA, SH2D6, SH3GL1, SH3YL1, SHANK2, SHARPIN, SHKBP1, SHLD2, SHOC1,
SHPRH, SIDT2, SIGMAR1, SIPA1, SIPA1L2, SIRT6, SIRT7, SIX5, SKA1, SKP2, SLC12A6, SLC13A3, SLC1A7, SLC25A11, SLC25A17, SLC25A2, SLC25A5, SLC25A5-AS1, SLC2A4RG, SLC31A1, SLC38A7, SLC39A5, SLC3A2, SLC40A1, SLC45A1,
SLC49A3, SLC51B, SLC52A2, SLC5A2, SLC6A16, SLC75A1, SLC7A6OS, SLEAR, SLMAP, SMAP1, SMARCB1, SMCR5, SMDT1, SMIM26, SMPD4, SMUG1, SNAI2, SNAI3-AS1, SNHG20, SNHG9, SNORA10, SNORA11, SNORA11B, SNORA15, SNORA16A,
SNORA17A, SNORA17B, SNORA20, SNORA21, SNORA22, SNORA23, SNORA24, SNORA25, SNORA26, SNORA27, SNORA28, SNORA29, SNORA2A, SNORA2B, SNORA2C, SNORA30, SNORA31, SNORA32, SNORA33, SNORA37, SNORA38, SNORA3B, SNORA4, SNORA40, SNORA41,
SNORA44, SNORA46, SNORA47, SNORA48, SNORA49, SNORA50A, SNORA50C, SNORA51, SNORA52, SNORA53, SNORA54, SNORA55, SNORA56, SNORA57, SNORA58, SNORA5A, SNORA5B, SNORA5C, SNORA60, SNORA61, SNORA62, SNORA63, SNORA64, SNORA65, SNORA66,
SNORA67, SNORA68, SNORA69, SNORA70, SNORA70E, SNORA71E, SNORA72, SNORA75, SNORA77, SNORA78, SNORA79, SNORA7A, SNORA7B, SNORA80A, SNORA80E, SNORA81, SNORA84, SNORD10, SNORD100, SNORD102, SNORD114-10, SNORD114-11, SNORD114-12, SNORD114-13, SNORD114-14,
SNORD114-15, SNORD114-16, SNORD114-17, SNORD114-18, SNORD114-19, SNORD114-20, SNORD114-21, SNORD114-22, SNORD114-23, SNORD114-24, SNORD114-25, SNORD114-26, SNORD114-27, SNORD114-28, SNORD114-29, SNORD114-30, SNORD114-31, SNORD117, SNORD138, SNORD139, SNORD15B, SNORD17, SNORD1A, SNORD1B, SNORD1C,
SNORD20, SNORD21, SNORD23, SNORD32A, SNORD33, SNORD34, SNORD35A, SNORD35B, SNORD36A, SNORD36C, SNORD38A, SNORD38B, SNORD44, SNORD46, SNORD47, SNORD50A, SNORD51, SNORD52, SNORD53, SNORD55, SNORD56, SNORD57, SNORD65, SNORD66, SNORD68,
SNORD75, SNORD76, SNORD77, SNORD78, SNORD79, SNORD80, SNORD81, SNORD83A, SNORD83B, SNORD87, SNORD88A, SNORD88B, SNORD88C, SNORD91A, SNORD91B, SNORD93, SNORD95, SNORD97, SNORD99, SNRNP200, SNRPD2, SNX16, SNX27, SNX32, SNX5,
SOAT2, SOD2, SOWAHD, SOX15, SOX8, SPAG7, SPAG8, SPATA17, SPATA24, SPATA25, SPATA2L, SPATA31G1, SPCS2, SPEF1, SPHAR, SPOP, SPOUT1, SPPL2B, SPRED3, SPRY4, SPTAN1, SPTBN1, SPTBN5, SRD5A1, SREBF2,
SRF, SRPRA, SRRT, SRSF11, SRXN1, SS18L1, SSR2, ST20-AS1, ST20-MTHFS, ST3GAL3, ST3GAL5, ST8SIA2, STARD3, STARD5, STBD1, STEAP3, STOML2, STON2, STXBP4, STYXL1, SUCLG2, SUGCT, SULT6B1, SUMF2, SUOX,
SUPT16H, SUPT4H1, SUSD1, SUV39H2, SYDE1, SYF2, TAB1, TADA3, TAF8, TAGLN, TAMALIN, TANC2, TAPBPL, TARS2, TAS1R3, TAS2R10, TAS2R20, TAS2R4, TAX1BP3, TBC1D15, TBC1D17, TBC1D3, TBC1D3F, TBCC, TCEAL7,
TCEAL9, TCN2, TCTA, TCTN2, TECPR1, TECPR2, TEN1, TEN1-CDK3, TEP1, TERC, TET2, TET3, TEX2, TFAM, TFCP2, TFPI, TFPT, TGFB1I1, THAP12, THAP7, THAP7-AS1, THEM4, THOC6, THOP1, TIAL1,
TIGAR, TIGD2, TIGD5, TIGD6, TIMM10, TIMM17A, TIMM17B, TIMM22, TIPARP, TM2D1, TM2D2, TM2D3, TMCC1, TMCO1, TMED1, TMED4, TMED6, TMED8, TMEFF1, TMEFF2, TMEM106A, TMEM120A, TMEM128, TMEM131L, TMEM132A,
TMEM141, TMEM147, TMEM185B, TMEM240, TMEM53, TMEM63B, TMEM95, TMPRSS11D, TMSB10, TMX1, TNFRSF12A, TNFSF13B, TNIP1, TNK2, TOE1, TOM1L1, TOMM5, TOMM6, TONSL, TOR1A, TOR1AIP1, TP53BP2, TP53I3, TPD52L2, TPM1,
TPRKB, TPST1, TPX2, TRAM1L1, TRAPPC2, TRAPPC2L, TRAPPC5, TRIAP1, TRIM46, TRIM56, TRIM65, TRIP13, TRIT1, TRMT112, TROAP, TRUB2, TSACC, TSG101, TSPAN9, TSR3, TSSC4, TSSK4, TSTD1, TTC21A, TTC21B,
TTC23L, TTC31, TTC39B, TTLL3, TTTY10, TTTY11, TTTY12, TTTY14, TTTY15, TTTY16, TUBA4B, TUBB1, TUBB4B, TUBGCP2, TUBGCP6, TUFM, TULP3, TUSC2, TXLNB, TXLNGY, TYK2, TYRO3P, TYW3, U2AF1L4, UBA52,
UBALD2, UBB, UBE2M, UBE2V1, UBE2W, UBN1, UBOX5, UBTF, UCKL1, UCKL1-AS1, UGCG, UGDH, UGP2, UIMC1, UNC119B, UNC13B, UNK, UNKL, UPF1, UPF3A, UPF3B, UPK1A, UQCRFS1, USP37, USP51,
USP9Y, UTP14A, UTP14C, UTP25, UTRN, UTY, UVSSA, VAMP1, VAMP2, VCF1, VEGFB, VEZF1, VHL, VKORC1, VMA22, VPS11, VPS16, VPS18, VPS28, VPS4A, VRK1, VRK2, VRK3, VXN, WBP1,
WBP2, WDR24, WDR89, WDR97, WNK4, WRAP53, WWP1, XRRA1, YDJC, YJEFN3, YPEL3, YY1, ZCCHC3, ZCCHC8, ZER1, ZFAND2B, ZFHX2, ZFHX3, ZFHX4, ZFP91, ZFP91-CNTF, ZFY, ZGPAT, ZIK1, ZKSCAN8,
ZMIZ1, ZMIZ2, ZMYND12, ZNF117, ZNF124, ZNF132, ZNF136, ZNF137P, ZNF175, ZNF189, ZNF205-AS1, ZNF213, ZNF221, ZNF256, ZNF264, ZNF271P, ZNF322, ZNF354B, ZNF383, ZNF408, ZNF414, ZNF417, ZNF418, ZNF428, ZNF429,
ZNF442, ZNF446, ZNF490, ZNF493, ZNF511, ZNF513, ZNF528, ZNF530, ZNF532, ZNF552, ZNF556, ZNF558, ZNF577, ZNF581, ZNF584, ZNF586, ZNF593, ZNF594, ZNF596, ZNF597, ZNF610, ZNF620, ZNF628, ZNF646, ZNF668,
ZNF669, ZNF674, ZNF680, ZNF682, ZNF708, ZNF750, ZNF76, ZNF766, ZNF771, ZNF773, ZNF777, ZNF785, ZNF787, ZNF791, ZNF8, ZNF875, ZNF876P, ZNF880, ZNRD2, ZRANB3, ZSCAN2, ZSCAN22, ZSCAN31, ZUP1
